Organism: Homo sapiens
Source: Enrichr library DisGeNET
Set type: genes associated with a disease
Resource: https://www.disgenet.org

Genes (13):
- PEX1 (peroxisomal biogenesis factor 1)
- PEX10 (peroxisomal biogenesis factor 10)
- PEX11B (peroxisomal biogenesis factor 11 beta)
- PEX12 (peroxisomal biogenesis factor 12)
- PEX13 (peroxisomal biogenesis factor 13)
- PEX14 (peroxisomal biogenesis factor 14)
- PEX16 (peroxisomal biogenesis factor 16)
- PEX19 (peroxisomal biogenesis factor 19)
- PEX2 (peroxisomal biogenesis factor 2)
- PEX26 (peroxisomal biogenesis factor 26)
- PEX3 (peroxisomal biogenesis factor 3)
- PEX5 (peroxisomal biogenesis factor 5)
- PEX6 (peroxisomal biogenesis factor 6)

Set: Very long chain fatty acid accumulation
